microRNA set: protein depalmitoylation (GO:0002084)
Species: Rattus norvegicus
Database: miEAA, GO Annotations indirect mature

microRNAs (1):
rno-miR-138-5p
